Ppv1 neuroblast
Drosophila melanogaster, FlyBase phenotype annotations (phenotypic class, or the anatomical structure affected)

Neuroblast 1 of the posterior ventral protocerebrum.

Identifier: FBbt:00005925
Parent terms: is a ventral posterior protocerebral neuroblast

Genes whose perturbation gives this phenotype (1):
- vnd (ventral nervous system defective): vnd<6> (embryonic stage 11) PMID:17038517
